gdf10
Homo sapiens, Harmonizome dataset GeneRIF Biological Term Annotations

growth differentiation factor 10. The protein encoded by this gene is a member of the bone morphogenetic protein (BMP) family and the TGF-beta superfamily. This group of proteins is characterized by a polybasic proteolytic processing site which is cleaved to produce a mature protein containing seven conserved cysteine residues. The members of this family are regulators of cell growth and differentiation in both embryonic and adult tissues. Studies in mice suggest that the protein encoded by this gene plays a role in skeletal morphogenesis. [provided by RefSeq, Jul 2008] (NCBI Entrez Gene Database, 2662)

Set type: biological term
Association: gene-biological term associations from literature-supported statements describing functions of genes
Measurement: association by literature curation

Genes (6):
- GDF10 (growth differentiation factor 10)
- CNMD (chondromodulin)
- SOX9 (SRY-box transcription factor 9)
- INHBA (inhibin subunit beta A)
- EPAS1 (endothelial PAS domain protein 1)
- ERRFI1 (ERBB receptor feedback inhibitor 1)
